Organism: Homo sapiens
Source: Harmonizome dataset GO Molecular Function Annotations 2023
Set type: molecular function
Association: gene-molecular function associations from curated gene annotations
Measurement: association by literature curation

Genes (7):
- P2RX3 (purinergic receptor P2X 3)
- P2RX1 (purinergic receptor P2X 1)
- P2RX2 (purinergic receptor P2X 2)
- P2RX5 (purinergic receptor P2X 5)
- P2RX7 (purinergic receptor P2X 7)
- P2RX4 (purinergic receptor P2X 4)
- P2RX6 (purinergic receptor P2X 6)

Set: nucleotide receptor activity
Combining with a nucleotide and transmitting the signal from one side of the membrane to the other to initiate a change in cell activity. A nucleotide is a compound that consists of a nucleoside esterified with a phosphate molecule. (Gene Ontology, GO_0016502)
Link: http://amigo.geneontology.org/amigo/term/GO:0016502
